Organism: Dictyostelium discoideum
Source: Gene Ontology annotations
Aspect: biological process
Evidence codes: IMP mutant phenotype; ISS sequence or structural similarity

Genes annotated directly (6):
- cdk8 (CDK family protein kinase): involved in, ISS
- mhkD (Alpha kinase family protein): acts upstream of or within, ISS PMID:12952069
- ak1 (Alpha kinase family protein): acts upstream of or within, ISS PMID:15987738
- ifkB (GCN2 subfamily protein kinase): acts upstream of or within, ISS PMID:12697064
- svkA (STE20 family protein kinase): involved in, IMP PMID:9582328
- atr1 (ATR subfamily protein kinase): acts upstream of or within, ISS PMID:16243037

Genes annotated directly: acts upstream of or within, ISS (21):
- bud32 (BUD32 family protein kinase)
- cdk10 (CDK family protein kinase)
- cdk11 (CDK family protein kinase)
- clkA (CLK family protein kinase)
- DDB_G0284661 (CAMK1 family protein kinase)
- DDB_G0286481 (CK2 family protein kinase)
- DDB_G0292354 (TTBK family protein kinase)
- dst1 (STE20 family protein kinase)
- dst3 (STE20 family protein kinase)
- dst4 (STE20 family protein kinase)
- ireA (IRE family protein kinase)
- mrkB (CAMKL family protein kinase)
- pakE (PAKL subfamily protein kinase)
- pakF (PAKL subfamily protein kinase)
- pakG (PAKL subfamily protein kinase)
- pakH-1 (PAKL subfamily protein kinase)
- pakH-2 (PAKL subfamily protein kinase)
- rio1 (RIO family protein kinase)
- rio2 (RIO family protein kinase)
- snfA (AMP-activated protein kinase alpha subunit)
- vps15 (VPS15 family protein kinase)

GO term: protein phosphorylation
The process of introducing a phosphate group on to a protein.
Identifier: GO:0006468
Synonyms: protein amino acid phosphorylation
Parent terms: is a phosphorylation; is a protein modification process
